Organism: Sus scrofa
Source: Gene Ontology annotations
Aspect: molecular function
Evidence codes: IEA electronic annotation; ISS sequence or structural similarity

Genes annotated directly (3):
- DIO2 (iodothyronine deiodinase 2): enables, IEA
- DIO3 (iodothyronine deiodinase 3): enables, IEA; ISS
- DIO1 (iodothyronine deiodinase 1): enables, IEA; ISS

GO term: thyroxine 5-deiodinase activity
Catalysis of the reaction: 3,3',5'-triiodo-L-thyronine + iodide + acceptor + H+ = L-thyroxine + acceptor-H2.
Identifier: GO:0033798
Synonyms: inner ring-deiodinating pathway
Parent terms: is a oxidoreductase activity, acting on X-H and Y-H to form an X-Y bond
